# endoplasmic reticulum-autophagosome adaptor activity

Organism: Danio rerio
Source: Gene Ontology annotations
Aspect: molecular function
Evidence codes: IBA biological aspect of ancestor

The binding activity of a molecule that brings together an ER membrane and an autophagosome membrane during reticulophagy.

Genes annotated directly (1):
- retreg2 (reticulophagy regulator family member 2): enables, IBA

Identifier: GO:0140506
Synonyms: autophagosome-endoplasmic reticulum anchor; autophagosome-ER anchor; ER- autophagosome anchor
Parent terms: is a autophagosome-membrane adaptor activity; is a endoplasmic reticulum-organelle membrane tether activity
